aplastic anemia
Mus musculus, Rat Genome Database disease ontology annotations

A normocytic anemia that is characterized by a deficiency of red blood cells, white blood cells and platelets produced by bone marrow.

Identifier: DOID:12449
Synonyms: aplastic anemias; hypoplastic anemia; hypoplastic anemias
Parent terms: is a normocytic anemia; is a Bone Marrow Failure Disorders
Child terms with annotated genes: congenital hypoplastic anemia (87); sideroblastic anemia (20); Bone Marrow Failure Syndrome 1 (1)
Evidence codes: IAGP association of genotype and phenotype; ISO sequence orthology

Genes annotated directly (36):
- Tnf (tumor necrosis factor): ISO PMID:12941546
- H2-Aa (histocompatibility 2, class II antigen A, alpha): ISO PMID:12070003 | treatment, ISO PMID:7994040
- Flt3l (FMS-like tyrosine kinase 3 ligand): ISO PMID:7492765
- Ephx1 (epoxide hydrolase 1, microsomal): disease progression, ISO PMID:26999617 | susceptibility, ISO PMID:21228718
- Dkc1 (dyskeratosis congenita 1, dyskerin): ISO PMID:26360549
- Gstm1 (glutathione S-transferase, mu 1): susceptibility, ISO PMID:16079101
- Cd86 (CD86 antigen): ISO PMID:21234821
- Tinf2 (Terf1 (TRF1)-interacting nuclear factor 2): ISO from ClinVar PMID:20301779
- Rttn (rotatin): ISO from ClinVar PMID:22939636
- Prf1 (perforin 1 (pore forming protein)): ISO from CTD; ISO from OMIM; ISO from ClinVar PMID:10583959; 1 more
- Anapc2 (anaphase promoting complex subunit 2): ISO PMID:28968996
- Csf3 (colony stimulating factor 3 (granulocyte)): ISO from CTD PMID:10544668
- Wdr81 (WD repeat domain 81): ISO from ClinVar PMID:16371500
- Sbds (SBDS ribosome maturation factor): ISO from CTD; ISO from ClinVar PMID:12496757 | susceptibility, ISO from OMIM
- Rasa3 (RAS p21 protein activator 3): IAGP from MouseDO
- Gfi1b (growth factor independent 1B): ISO PMID:17156408
- Ddx41 (DEAD box helicase 41): ISO from ClinVar
- Ifng (interferon gamma): IAGP from MouseDO; ISO from CTD; ISO from OMIM; 1 more | susceptibility, ISO PMID:15327519; ISO PMID:18426658 | treatment, ISO PMID:20953611
- Hbb-b1 (hemoglobin, beta adult major chain): ISO from ClinVar PMID:15181845
- Thpo (thrombopoietin): ISO PMID:24085763
- Tgfb1 (transforming growth factor, beta 1): severity, ISO PMID:24028718 | susceptibility, ISO PMID:24362456
- Fas (Fas cell surface death receptor): ISO PMID:11876982; ISO PMID:7577642
- Cd40lg (CD40 ligand): ISO PMID:22537155
- Kit (Kit proto-oncogene receptor tyrosine kinase): severity, ISO PMID:7694680
- Pola1 (polymerase (DNA directed), alpha 1): ISO from ClinVar PMID:25741868
- Fasl (Fas ligand): ISO PMID:16212902
- Nbn (nibrin): ISO from CTD; ISO from OMIM; ISO from ClinVar PMID:12353271
- F10 (coagulation factor X): ISO from ClinVar PMID:12028042
- Setd5 (SET domain containing 5): ISO from ClinVar PMID:24680889
- Crebbp (CREB binding protein): ISO from ClinVar PMID:25741868
- Gstt1 (glutathione S-transferase, theta 1): susceptibility, ISO PMID:14681495
- Gata2 (GATA binding protein 2): ISO PMID:11328281
- Csf2 (colony stimulating factor 2 (granulocyte-macrophage)): ISO from CTD PMID:12221670
- Tert (telomerase reverse transcriptase): ISO from CTD PMID:15814878; ISO from ClinVar PMID:15814878; ISO PMID:23336163
- Syp (synaptophysin): ISO from ClinVar PMID:25741868
- H2-Ab1 (histocompatibility 2, class II antigen A, beta 1): ISO PMID:12070003 | severity, ISO PMID:24979673 | treatment, ISO PMID:7994040

Shown not to apply (2):
- Gstt1 : no association, ISO PMID:16227674
- Thpo : no association, ISO PMID:22686250

Further genes annotated to more specific terms (101):
- Fancb (Fanconi anemia, complementation group B)
- Rpl18 (ribosomal protein L18)
- Rps10 (ribosomal protein S10)
- Slc19a2 (solute carrier family 19 (thiamine transporter), member 2)
- Pex5 (peroxisomal biogenesis factor 5)
- Ercc4 (excision repair cross-complementing rodent repair deficiency, complementation group 4)
- Dyrk1b (dual-specificity tyrosine phosphorylation regulated kinase 1b)
- Alas2 (aminolevulinic acid synthase 2, erythroid)
- Fancg (Fanconi anemia, complementation group G)
- Fanca (Fanconi anemia, complementation group A)
- Brca2 (breast cancer 2, early onset)
- Ankrd11 (ankyrin repeat domain 11)
- Fancc (Fanconi anemia, complementation group C)
- Cad (carbamoyl-phosphate synthetase 2, aspartate transcarbamylase, and dihydroorotase)
- Pus1 (pseudouridine synthase 1)
- Gh (growth hormone)
- Srp72 (signal recognition particle 72)
- Fancm (Fanconi anemia, complementation group M)
- Rps20 (ribosomal protein S20)
- Alad (aminolevulinate, delta-, dehydratase)
- Il10 (interleukin 10)
- Slc25a38 (solute carrier family 25, member 38)
- Abcb7 (ATP-binding cassette, sub-family B member 7)
- Rfwd3 (ring finger and WD repeat domain 3)
- Ikzf1 (IKAROS family zinc finger 1)
- Zfp780b (zinc finger protein 780B)
- mt-Atp6 (ATP synthase 6, mitochondrial)
- Rpl26 (ribosomal protein L26)
- Mx1 (MX dynamin-like GTPase 1)
- Hspa9 (heat shock protein family A (Hsp70) member 9)
- Polg (polymerase (DNA directed), gamma)
- Gata1 (GATA binding protein 1)
- H2-Eb1 (histocompatibility 2, class II antigen E beta)
- Rpl35 (ribosomal protein L35)
- Fance (Fanconi anemia, complementation group E)
- Dipk1a (divergent protein kinase domain 1A)
- Rpl31 (ribosomal protein L31)
- Spata2l (spermatogenesis associated 2-like)
- Brca1 (breast cancer 1, early onset)
- Palb2 (partner and localizer of BRCA2)
- Rpl11 (ribosomal protein L11)
- Fancf (Fanconi anemia, complementation group F)
- Epo (erythropoietin)
- Sod2 (superoxide dismutase 2, mitochondrial)
- Fancd2os (Fancd2 opposite strand)
- Rpl9 (ribosomal protein L9)
- Rpl15 (ribosomal protein L15)
- Flvcr1 (feline leukemia virus subgroup C cellular receptor 1)
- Tsr2 (TSR2 20S rRNA accumulation)
- Rps15a (ribosomal protein S15A)
- Rps27 (ribosomal protein S27)
- Faap100 (Fanconi anemia core complex associated protein 100)
- Aopep (aminopeptidase O)
- Zfp469 (zinc finger protein 469)
- Arsa (arylsulfatase A)
- Rad51c (RAD51 paralog C)
- Fancd2 (Fanconi anemia, complementation group D2)
- Mia (MIA SH3 domain containing)
- Rps19 (ribosomal protein S19)
- Rps26 (ribosomal protein S26)
- Yars2 (tyrosyl-tRNA synthetase 2 (mitochondrial))
- Usp1 (ubiquitin specific peptidase 1)
- Lars2 (leucyl-tRNA synthetase, mitochondrial)
- Slc11a2 (solute carrier family 11 (proton-coupled divalent metal ion transporters), member 2)
- Ube2t (ubiquitin-conjugating enzyme E2T)
- Hamp (hepcidin antimicrobial peptide)
- Rps17 (ribosomal protein S17)
- Rpl35a (ribosomal protein L35A)
- Rad51 (RAD51 recombinase)
- Mad2l2 (MAD2 mitotic arrest deficient-like 2)
- Gdf15 (growth differentiation factor 15)
- Rpl4 (ribosomal protein L4)
- Hscb (HscB iron-sulfur cluster co-chaperone)
- Rps28 (ribosomal protein S28)
- Brip1 (BRCA1 interacting protein C-terminal helicase 1)
- Trnt1 (tRNA nucleotidyl transferase, CCA-adding, 1)
- Klf1 (Kruppel-like transcription factor 1 (erythroid))
- Slx4 (SLX4 structure-specific endonuclease subunit)
- Rpl5 (ribosomal protein L5)
- Tfrc (transferrin receptor)
- Glrx5 (glutaredoxin 5)
- Hira (histone cell cycle regulator)
- Fancl (Fanconi anemia, complementation group L)
- Zfp276 (zinc finger protein (C2H2 type) 276)
- Umps (uridine monophosphate synthetase)
- Rpsa (ribosomal protein SA)
- Pcnt (pericentrin (kendrin))
- Phldb1 (pleckstrin homology like domain, family B, member 1)
- Rabac1 (Rab acceptor 1 (prenylated))
- mt-Co1 (cytochrome c oxidase I, mitochondrial)
- Vrk2 (vaccinia related kinase 2)
- Heatr3 (HEAT repeat containing 3)
- Fanci (Fanconi anemia, complementation group I)
- Rps29 (ribosomal protein S29)
- Xrcc2 (X-ray repair complementing 2)
- Calr (calreticulin)
- Dclre1b (DNA cross-link repair 1B)
- Rps7 (ribosomal protein S7)
- Rpl19 (ribosomal protein L19)
- Rpl27 (ribosomal protein L27)
- Rps24 (ribosomal protein S24)
